# GDP phosphatase activity

Organism: Homo sapiens
Source: Harmonizome dataset GO Molecular Function Annotations 2025
Set type: molecular function
Association: gene-molecular function associations from curated gene annotations
Measurement: association by literature curation

Genes (10):
- CANT1 (calcium activated nucleotidase 1)
- ENTPD1 (ectonucleoside triphosphate diphosphohydrolase 1)
- ENTPD2 (ectonucleoside triphosphate diphosphohydrolase 2)
- ENTPD3 (ectonucleoside triphosphate diphosphohydrolase 3)
- ENTPD4 (ectonucleoside triphosphate diphosphohydrolase 4)
- ENTPD5 (ectonucleoside triphosphate diphosphohydrolase 5)
- ENTPD6 (ectonucleoside triphosphate diphosphohydrolase 6)
- ENTPD7 (ectonucleoside triphosphate diphosphohydrolase 7)
- ENTPD8 (ectonucleoside triphosphate diphosphohydrolase 8)
- GBP1 (guanylate binding protein 1)

Link: http://amigo.geneontology.org/amigo/term/GO:0004382
